Organism: Homo sapiens
Source: ChEA3 tissue library, liver
Content: genes co-expressed with the factor in samples of this tissue

Co-expressed genes (300):
KCNAB3, MAP3K6, CHKB, H2BW2, LL0XNC01-240C2.1, PHF1, MTMR9LP, EML3, ANKK1, TREX2, AC093838.4, CD81, DCLK2, KIAA1755, CABCOCO1, ARAP3, RP11-274B21.3, RP11-793H13.10, BRD1, AURKC, PSD, UBQLNL, PJVK, RNF122, MAP6,
RBM44, ARL4AP2, RPGR, CSRNP2, POFUT2, TFCP2, CHST14, CH507-9B2.9, C1QTNF4, TMEM255B, RGS11, ACADVL, DLG4, AC004985.12, AANAT, USHBP1, SHC2, AC108448.2, PLA2G4B, USP35, SIN3B, LMBR1L, TTC21A, GNB3, RP11-471L13.3,
DTX3, SGSM2, SLC9A5, BGN, PODN, CPSF7, AP2A2, MAN2C1, PRPF40B, BMP1, RBM6, CHRNA10, MSL1, TAS2R5, SHANK3, C19orf18, ZNF251, FAM193B, RCN3, LY6G5B, PER1, RALGDS, FHIP2B, RPL36AP43, GPR173,
NISCH, C11orf96, AL513523.1, AL513523.2, PHF2, ZNF18, EVC2, AGER, CNTROB, RP13-104F24.3, RFTN2, TBC1D3L, PPP1R12C, EBF3, RP11-34P13.15, ZNF358, PLAC8L1, ZBTB47, HAUS7, PHF21A, CPNE2, RHOJ, TAF1C, LUC7L, CSNK1E,
SGCD, CHRD, ADAMTSL2, FXR2, NPIPA1, CEP164, ADCY4, DOCK6, IFT140, WDR27, DLGAP4, NXF1, ATOH7, INPP5E, FAM180A, SCNN1D, FNBP4, RPL9P31, KIF19, ADAMTS2, MAPRE3, MAP3K12, NPEPL1, RPL3P4, NPIPA7,
TTLL3, FAM229A, NFATC4, CRYBB2, ZNF76, GORASP1, CLASRP, MAPK8IP3, ZSCAN18, ZBTB4, CDAN1, SYDE1, CT45A11P, PLEKHG5, BHLHE40, NEIL1, BBS9, OR52B3P, LTBP4, WASHC1, FMNL3, RP11-49C9.2, KDM2A, CDK11A, CTSK,
IL34, TRIP10, SGCA, SMG6, TMSB4XP1, LRRC56, CCNL2, RP11-927P21.5, TMEM204, NOTCH4, CTC-431G16.3, RP11-578O24.2, RP11-565J7.1, IL1R1, CYP3A51P, RPL39P34, LYG1, NLGN2, RP11-274B21.4, AC132008.1, EML1, HTRA1, RP11-481H12.1, RPL39P18, KLHL17,
CCDC92, LRRC71, SLC37A3, MINAR1, FAM156B, MCOLN1, RP11-379B18.1, KRTAP10-8, RP11-428P16.2, ZNF862, ANKRD23, CC2D1B, C22orf23, EGFL8, MLLT1, REM1, FTH1P19, CNPY4, CNOT12, CYGB, RP11-147I3.1, TCHP, STX4, RP1-309K20.6, LRIT3,
USP32P1, SLC16A14P1, CYP2C59P, MYO9B, ARHGEF25, ARHGEF10, GPC4, SYNDIG1, IFT172, EBF4, CCDC160, IGHMBP2, CTB-47B8.1, MTCP1, IPPK, GNRH1, AEBP1, CXCR5, CDK3, LMNTD2, CTC-260E6.2, PDGFB, MSRB1P1, PRRT1, ZMIZ2,
CTIF, RP11-309L24.6, AC011290.5, SEC31B, AFAP1L1, HHIPL1, KAT2A, TMEM44, TMEM240, MS4A14, CCL11, AC002985.3, GGTLC1, ZBTB49, MTA1, BTNL2, PRR14, OR5G5P, METTL25B, CASC3, NSG2, ANO8, PTGES3P1, SEMA4C, AP000349.1,
AP000349.2, WASH7P, RP11-216M21.4, AKAP8, FAM219A, RP11-697E2.10, ZBTB17, DAGLB, RP11-1100L3.4, ZNF212, MTND1P22, TPT1P9, CAMKK1, HOXA2, RP11-146F11.2, DIPK2B, RP4-635E18.9, AGAP6, ZNF316, ATN1, PTOV1, ANKDD1A, PRKRIP1, GS1-304P7.1, NCKAP5L,
RP11-130L8.3, TRGV11, KANK3, CLK2, PAICSP5, MSANTD2, DENND2B, RP11-51L5.2, METRNL, LOC102724594, RP11-598O8.1, SEPTIN14P21, TCEAL7, KRTAP5-9, COX7A1, TESK1, AC079325.5, TENT4A, GNA14, RP11-753C18.8, TNFSF12, WASH2P, PACS2, AC005363.9, ARHGAP1

Transcription factor: POU6F1 (POU class 6 homeobox 1)
